Organism: Homo sapiens
Source: Harmonizome dataset HMDB Metabolites of Enzymes
Set type: metabolite
Association: protein-metabolite associations by manual literature curation
Measurement: association by literature curation

Genes (34):
APOA1, APOA4, APOA5, APOB, APOC3, APOE, CD36, CEL, CES1, CETP, CPT1A, CPT1B, CPT2, DGAT1, DGAT2, LIPA, LIPC, LIPE, LIPF, LIPG, LPL, MGLL, MOGAT1, MOGAT2, MOGAT3,
MTTP, P4HB, PLB1, PNLIP, PNLIPRP1, PNLIPRP2, PNPLA3, PNPLA4, SLC27A1

Gene list: TG(24:0/20:3n6/22:2(13Z,16Z))
Link: http://www.hmdb.ca/metabolites/HMDB47451
